Set: dendritic spine morphogenesis
Species: Homo sapiens
Database: Harmonizome dataset GO Biological Process Annotations 2015
Description: The process in which the anatomical structures of a dendritic spine are generated and organized. A dendritic spine is a protrusion from a dendrite and a specialized subcellular compartment involved in synaptic transmission. (Gene Ontology, GO_0060997)
Link: http://amigo.geneontology.org/amigo/term/GO:0060997
Set type: biological process

Genes (8):
EPHB3 PAK3 EPHB1 SHANK3 PTEN DLG4 EPHB2 SHANK1
